Organism: Homo sapiens
Source: Human Phenotype Ontology gene annotations

Genes with this phenotype in their diseases (6):
- RNF13 (ring finger protein 13): RNF13-related severe early-onset epileptic encephalopathy (ORPHA:544503, occasional)
- PLEC (plectin): junctional epidermolysis bullosa with pyloric atresia (OMIM:226730)
- OCRL (OCRL inositol polyphosphate-5-phosphatase): oculocerebrorenal syndrome (OMIM:309000)
- ITGB4 (integrin subunit beta 4): junctional epidermolysis bullosa with pyloric atresia (OMIM:226730)
- CRB2 (crumbs cell polarity complex component 2): ventriculomegaly-cystic kidney disease (OMIM:219730, 6/6)
- ITGA6 (integrin subunit alpha 6): junctional epidermolysis bullosa with pyloric atresia (OMIM:226730)

Phenotype: Elevated maternal circulating alpha-fetoprotein concentration
Increase in the levels of maternal serum alpha-fetoprotein levels during pregnancy.
Identifier: HP:0011432
Synonyms: Elevated maternal serum alpha-fetoprotein; High maternal circulating alpha-fetoprotein concentration; High maternal serum alpha-fetoprotein; High maternal serum alpha-fetoprotein MoM; High MSAFP MoM; Increased maternal serum alpha-fetoprotein level
Parent terms: is a Abnormal maternal serum screening
